fragile X syndrome
Homo sapiens, Rat Genome Database disease ontology annotations

A syndrome that is characterized by moderate to severe mental retardation, macroorchidism, and distinct facial features, including long face, large ears, and prominent jaw, and has material basis in X-linked inheritance and a loss of FMR1 function.

Identifier: DOID:14261
Synonyms: Fra(X) Syndrome; fragile X-F mental retardation syndrome; Fragile X Mental Retardation Syndrome; Fragile X Syndromes; FRAXA Syndrome; FRAXA Syndromes
Parent terms: is a X-linked dominant disease; is a syndrome; is a Sex Chromosome Disorders; is a X-Linked Intellectual Developmental Disorders
Child terms with annotated genes: fragile X-associated tremor/ataxia syndrome (2); X-linked intellectual developmental disorder 109 (1)
Evidence codes: EXP inferred from experiment; IAGP association of genotype and phenotype; IEP expression pattern; ISO sequence orthology; ISS sequence or structural similarity

Genes annotated directly (7):
- NRXN3 (neurexin 3): ISO PMID:26235839
- FMR1 (fragile X messenger ribonucleoprotein 1): EXP from CTD PMID:15028757; IAGP from ClinVar; IAGP from OMIM; 13 more
- APP (amyloid beta precursor protein): EXP from CTD PMID:22046307
- AFF2 (ALF transcription elongation factor 2): EXP from CTD
- MMP9 (matrix metallopeptidase 9): IEP PMID:25466251 | treatment, ISO PMID:26850918
- CYFIP1 (cytoplasmic FMR1 interacting protein 1): ISO PMID:22900020
- ERCC6 (ERCC excision repair 6, chromatin remodeling factor): ISO PMID:24352881

Further genes annotated to more specific terms (1):
SOD1
